Organism: Sus scrofa
Source: Gene Ontology annotations
Aspect: molecular function
Evidence codes: IBA biological aspect of ancestor; IEA electronic annotation

Genes annotated directly (1):
- LTA4H: enables, IEA; IBA

GO term: leukotriene-A4 hydrolase activity
Catalysis of the reaction: H2O + leukotriene A(4) = leukotriene B(4).
Identifier: GO:0004463
Parent terms: is a ether hydrolase activity
